# vitamin transmembrane transport

Organism: Gallus gallus
Source: Gene Ontology annotations
Aspect: biological process
Evidence codes: IEA electronic annotation

The process in which a vitamin is transported across a membrane. A vitamin is one of a number of unrelated organic substances that occur in many foods in small amounts and that are necessary in trace amounts for the normal metabolic functioning of the body.

Genes annotated directly: involved in, IEA (5):
- LMBRD1 (LMBR1 domain containing 1)
- THT2L (thiamine transporter 2-like)
- SCARB1 (scavenger receptor class B member 1)
- GC (GC vitamin D binding protein)
- SLC19A3 (solute carrier family 19 member 3)

Further genes annotated to more specific terms (9):
SLC23A1, SLC5A6, SLC25A19, SLC46A1, SLC19A1, SLC27A1, LRP2, ABCC5, SLC19A2

Identifier: GO:0035461
Synonyms: vitamin membrane transport
Parent terms: is a vitamin transport; is a transmembrane transport
Child terms with annotated genes: L-ascorbic acid transmembrane transport (1); pantothenate transmembrane transport (1); thiamine transmembrane transport (4); folate transmembrane transport (4); biotin import across plasma membrane (2)
